Gene set: cell migration in hindbrain (GO:0021535)
Species: Danio rerio
Database: FishEnrichr library GO Biological Process GeneRIF Predicted zscore
Set type: genes predicted for the term from their co-expression with genes already linked to it

Genes (34):
- agtpbp1 (ATP/GTP binding carboxypeptidase 1)
- ankrd6b (ankyrin repeat domain 6b)
- appb (amyloid beta precursor protein b)
- asic1a (acid sensing ion channel subunit 1a)
- atp1a2a (ATPase Na+/K+ transporting subunit alpha 2a)
- atp2a1 (ATPase sarcoplasmic/endoplasmic reticulum Ca2+ transporting 1)
- cap2 (cyclase associated actin cytoskeleton regulatory protein 2)
- cav3 (caveolin 3)
- cavin4b (caveolae associated protein 4b)
- cc2d2a (coiled-coil and C2 domain containing 2A)
- chrnd (cholinergic receptor nicotinic delta subunit)
- gas7a (growth arrest specific 7a)
- gnrh2 (gonadotropin releasing hormone 2)
- grnb (granulin b)
- hsp90aa1.2 (heat shock protein 90 alpha family class A member 1, tandem duplicate 2)
- ldb3a (LIM domain binding 3a)
- lgr4 (leucine rich repeat containing G protein-coupled receptor 4)
- mef2ca (myocyte enhancer factor 2ca)
- mybpc1 (myosin binding protein C1)
- mybpc2b (myosin binding protein Cb)
- myf6 (myogenic factor 6)
- mylpfa (myosin light chain, phosphorylatable, fast skeletal muscle a)
- myo18aa (myosin XVIIIAa)
- nes (nestin)
- ntrk3a (neurotrophic tyrosine kinase, receptor, type 3a)
- pcdh17 (protocadherin 17)
- popdc1 (popeye domain cAMP effector 1)
- popdc2 (popeye domain cAMP effector 2)
- ppp2r3a (protein phosphatase 2, regulatory subunit B'', alpha)
- rapsn (receptor-associated protein of the synapse, 43kD)
- slc6a5 (solute carrier family 6 member 5)
- smyd1a (SET and MYND domain containing 1a)
- smyd1b (SET and MYND domain containing 1b)
- stac3 (SH3 and cysteine rich domain 3)
